Gene set: LINC02124
Species: Homo sapiens
Database: Enrichr library lncHUB lncRNA Co-Expression
Set type: genes whose expression correlates most with the named gene across public RNA-seq samples
Resource: https://amp.pharm.mssm.edu/lnchub/

Genes (100):
PTCRA, CD3D, CT83, C4orf50, E4F1, CRTC2, HS3ST6, KLK6, C1orf35, NDUFA1, HAX1, CTSV, GADD45GIP1, RBMX2, RBM8A, CHTOP, FAHD2A, TSLIG3C, TARS2, PEX11B, C1orf56, SOD1, TBL3, TP53AIP1, HORMAD1,
PGBD5, FSHB, LRRC3C, PSMB11, NEURL2, PEMT, NDUFB10, MRPL24, BOLA1, P2RX2, PFDN2, CCS, TBATA, NTHL1, PSMB4, GUCY2F, SPMAP1, PITHD1, ADA, MRPS21, SCNM1, SIVA1, NUBP2, PTPN2, EME2,
SUN3, NCCRP1, CCDC171, ZNF598, CXCL12, TELO2, RBM34, SPSB3, SH2D7, RRP1, TTC13, ARL9, ILF2, ELF5, CD8B, USF1, CLEC1A, SHROOM1, MRPL36, CIART, GPHRA, ENSA, SPATA25, GFER, GABPB2,
CCL25, JMJD4, C1orf74, TMIGD2, GARIN2, SF3B4, RAD23A, DNASE2, CALML3, CD7, LAT, EN1, C2CD4D, EID2, MEIOB, MRPL9, INO80E, GPHRB, SLC35G5, STX10, SELENBP1, PSMD4, SLCO5A1, CRISP2, RHBDL1
